KCMF1 (potassium channel modulatory factor 1)
Homo sapiens, ChEA3 tissue library, brain

Content: genes co-expressed with the factor in samples of this tissue

Co-expressed genes (300):
RP11-572M11.2, IL13RA1, TGM7, AC005178.1, CST13P, RP4-730D4.1, OR5P3, RPL7L1P9, PIP4K2C, PRDX3P4, CDKL4, CTBP2P7, YWHAG, RP11-281J9.1, ZNF488, PRKAR1A, MTPN, DYNLL2, PPP2CA, NAP1L5, SNX10, PPP3CB, RNF187, OSTF1, HUWE1,
PAFAH1B1, TMX4, RCC2P8, UBQLN1, CHIC1, EPS15, ATP1B1, RTN4, PTDSS1, UHMK1, SERINC3, LARP1, PPP3R1, LMBRD2, RAB6A, NAPB, UCHL1, ILRUN, ATP2C1, ESYT2, LEAP2, MAFG, OPA1, SLC9A6, GZMH,
RAB6B, XK, EXOC3L1, SVOPL, FAM199X, PRKACA, NFE2L1, MAP2K1, ARF3, ACSL4, YWHAB, CALM1, MTCH1, RAD23B, RAB3C, G3BP2, MKX, FAM3C, CDC50A, OCRL, ATP9A, ARPP19, ME1, FGF12, RGS4,
FXR2, ATP6V1E1, NDFIP1, TMOD2, MAP2K4, NCEH1, CPEB3, ELMOD1, RTN3, YWHAH, NPTN, KLC1, FEM1B, CDS1, ATP2A2, RASSF5, GARS1, USP9X, EEIG2, USP14, SDHC, RAB27B, EIF5A, UBE2M, LAMP1,
SYT13, TPM3, NMNAT2, RHEB, PITHD1, ANXA6, RNF11, CCNI, VSTM2A, INPP5F, PURA, ARHGAP35, C1QL3, CALM3, CLLU1-AS1, CLCN4, CLTC, CFL1, PREPL, PPP6R1, DUX4L32, RANBP3L, IDS, RAB2A, LARGE2,
GNB1, ANKRD52, ACTR2, SSX2IP, CSF2, KCNA1, BASP1, OAT, RGS7BP, EPDR1, PVR, AAGAB, PRKACB, MFSD6, CLTB, NAP1L2, PNMA2, SH3KBP1, ECPAS, DCLK1, OCIAD1, SELENOI, CNTN1, USP5, TBC1D4,
SARAF, PRKCE, FBXW11, CYCS, CMIP, GLS, NSF, NGRN, CTC-505O3.1, NUCKS1, CCSER2, MBOAT7, DNAJC5, DNAJB14, SERINC1, WDR53, WI2-1896O14.1, ACSL3, AHNAK2, MOAP1, RTN1, C6orf120, PABPC1L2B, ATP6V1A, TPRG1L,
GLT1D1, FTH1, RCAN2, KIF5C, PCSK1, HS6ST3, RNF167, SERTM1, DNAJC6, ITFG1, NCOA7, NDRG3, TSPAN13, CHMP4B, ICMT, NMD3P1, MAPK9, MPC2, SLC8A1, ELOVL4, BCL2L1, TAS2R63P, KRT222, SLC2A2, ASIC2,
OPTN, HK1, SHC3, RP11-819M15.2, NCS1, RIMKLA, KIF3A, UBE2Q1, ZMAT3, CAB39, RAP2A, AC005943.2, CUX2, NDFIP2, CERK, PPM1E, PRNP, DLAT, TPD52L2, GABARAPL1, PFKP, SLC1A1, SNAP25, IFIT6P, HSPA12A,
CAST, CYB5R3, MAPKAP1, GGTA2P, LRRC59, SV2B, FABP3, IFITM10, PTER, CAPNS1, LNPEP, MRAP2, ATMIN, GNB2, SUSD2, ATP8A2, CGREF1, CDK5R2, CDYL2, TOMM20P2, DOK6, DNM3, CAMK2N1, ST13, TAFA2,
SLC7A1, HS6ST1, THRB, FRMPD4, RRAGA, RP11-536C10.11, SPTBN1, PJA2, RANBP9, NEFH, FAM81A, HLF, PGAP6, SNX12, SRPRA, TOMM20, TRUB1, EHD3, SMIM10L2A, SLC39A14, SERPINH1P1, CLSTN2, RP11-397P13.6, MID1IP1, C11orf87,
MBNL1, GABRG2, TBC1D9, SYT2, ATXN7L3, THY1, MYO5A, KIF3C, RPL9P16, CTD-2193P3.1, HSD3BP5, RP11-293A21.2, VSNL1, TMEM170B, GRK6, ENSA, YKT6, CHN1, RNF157, CAMSAP2, TRNP1, POPDC3, RGS5, LRRTM2, EIF2S2
